Organism: Homo sapiens
Source: Enrichr library Jensen COMPARTMENTS
Set type: proteins located in a subcellular compartment
Resource: http://compartments.jensenlab.org/

Genes (41):
DNAH14, DYNLT1, DYNC1I1, DCTN1, ODAD1, DNAH8, DNAL4, DISC1, NME8, DNAH5, DYNC1LI2, DNAH2, DCTN2, DYNC2LI1, BCL2L11, DNAH12, DYNLT2, DYNLRB2, DCTN4, DNAH9, DYNC1LI1, DYNLRB1, DNAH11, DYNLL1, DNAH7,
DNAH6, DNAI2, DYNC1H1, DYNC1I2, DNHD1, DNAH3, TPR, DYNLT3, DYNLL2, DNAI1, SNX4, DNAH1, DNAH10, DNAH17, DYNC2H1, DNALI1

Set: Dynein complex
